Organism: Mus musculus
Source: MSigDB 2026.2.Mm, GO molecular function

Members (15):
Adipoq, Cd22, L1cam, Siglecf, Sell, Agrn, Siglecg, Selp, Fcnb, Siglech, Siglece, Mag, Sele, Fcna, Cd33

Gene list: GOMF_SIALIC_ACID_BINDING
sialic acid binding
Exact source: GO:0033691
